# PMC6547541-13059 2019 1713 MOESM2 ESM.xlsx-Deg UP-Unnamed 11

Organism: Homo sapiens
Source: Enrichr library Rummagene signatures
Set type: gene sets mined from supplementary tables of open-access papers
Resource: https://rummagene.com/

Labelled up (22):
DDX1 EAPP FZD8 LARP1 MEIS3 MEIS3P1 MEIS3P2 MLXIPL MYT1 NOVA1 NR6A1 PF4 PF4V1 PHB2 PPP1CA RAB26 RGMA SNAI2 SRF TRIM6 USP2 VWC2L

Study: PMC6547541
